Disease: long QT syndrome 5
Species: Rattus norvegicus
Database: Rat Genome Database disease ontology annotations
Description: A long QT syndrome that has material basis in dominant inheritance of mutation in the KCNE1 gene on chromosome 21q22.12.
Identifier: DOID:0110647
Synonyms: LQT5
Parent terms: is a autosomal dominant disease; is a digenic disease; is a long QT syndrome
Evidence codes: ISO sequence orthology

Genes annotated directly (1):
- Kcne1 (potassium voltage-gated channel subfamily E regulatory subunit 1): ISO from CTD; ISO from OMIM; ISO from ClinVar PMID:10400998
